acute-phase response
Canis lupus familiaris, Gene Ontology annotations

An acute inflammatory response that involves non-antibody proteins whose concentrations in the plasma increase in response to infection or injury of homeothermic animals.

Identifier: GO:0006953
Parent terms: is a acute inflammatory response
Child terms with annotated genes: fever generation (2)
Aspect: biological process
Evidence codes: IBA biological aspect of ancestor; IEA electronic annotation

Genes annotated directly (4):
- A0A8I3Q0X8: involved in, IBA; IEA
- AHSG (alpha 2-HS glycoprotein): involved in, IBA; IEA
- CRP (C-reactive protein): involved in, IBA
- LBP (lipopolysaccharide binding protein): involved in, IBA; IEA

Genes annotated directly: involved in, IEA (7):
- INS (insulin)
- ITIH1 (inter-alpha-trypsin inhibitor heavy chain 1)
- ITIH2 (inter-alpha-trypsin inhibitor heavy chain 2)
- ITIH3 (inter-alpha-trypsin inhibitor heavy chain 3)
- ITIH4 (inter-alpha-trypsin inhibitor heavy chain 4)
- ITIH5 (inter-alpha-trypsin inhibitor heavy chain 5)
- LOC751814 (serum amyloid A1)

Further genes annotated to more specific terms (2):
IL1A, IL1B
